# alcoholic liver cirrhosis

Organism: Saccharomyces cerevisiae S288C
Source: Alliance of Genome Resources disease annotations
Evidence codes: IEA electronic annotation

FIBROSIS of the hepatic parenchyma due to chronic excess ALCOHOL DRINKING.

Associated genes (9):
- ALD6 (aldehyde dehydrogenase (NADP(+)) ALD6): implicated via orthology, IEA based on ALDH2 (Hsa)
- ACT1 (actin): marker via orthology, IEA based on Actg2 (Rno)
- MET12 (methylenetetrahydrofolate reductase (NAD(P)H) MET12): implicated via orthology, IEA based on MTHFR (Hsa)
- SOD2 (superoxide dismutase SOD2): implicated via orthology, IEA based on SOD2 (Hsa)
- ALD2 (aldehyde dehydrogenase (NAD(+)) ALD2): implicated via orthology, IEA based on ALDH2 (Hsa)
- ALD5 (aldehyde dehydrogenase (NAD(P)(+)) ALD5): implicated via orthology, IEA based on ALDH2 (Hsa)
- MET13 (methylenetetrahydrofolate reductase (NAD(P)H) MET13): implicated via orthology, IEA based on MTHFR (Hsa)
- ALD3 (aldehyde dehydrogenase (NAD(+)) ALD3): implicated via orthology, IEA based on ALDH2 (Hsa)
- ALD4 (aldehyde dehydrogenase (NADP(+)) ALD4): implicated via orthology, IEA based on ALDH2 (Hsa)

Identifier: DOID:14018
Synonyms: Alcoholic Cirrhosis; alcoholic cirrhosis of liver; alcoholic hepatic cirrhosis; Laennec's cirrhosis; Laennec's cirrhosis, alcoholic; portal cirrhosis
Parent terms: is a alcohol-associated liver disease; is a liver cirrhosis
